microRNA set: female pronucleus
Species: Homo sapiens
Database: miEAA, miRPathDB GO Cellular component mature

microRNAs (6):
- hsa-miR-29c-3p
- hsa-miR-193b-3p
- hsa-miR-29b-3p
- hsa-miR-29a-3p
- hsa-miR-22-3p
- hsa-miR-146a-5p
